# chronic lymphocytic leukemia

Organism: Rattus norvegicus
Source: Alliance of Genome Resources disease annotations
Evidence codes: IEA electronic annotation

A lymphocytic leukemia characterized by over production of B-cells and their accumulation in bone marrow and blood.

Associated genes (18):
- Mir21 (microRNA 21): marker via orthology, IEA based on MIR21 (Hsa)
- Myc (MYC proto-oncogene, bHLH transcription factor): marker via orthology, IEA based on MYC (Hsa)
- Ror1 (receptor tyrosine kinase-like orphan receptor 1): implicated via orthology, IEA based on ROR1 (Hsa)
- Cd86 (CD86 molecule): implicated via orthology, IEA based on CD86 (Hsa)
- Ptpn22 (protein tyrosine phosphatase, non-receptor type 22): marker via orthology, IEA based on PTPN22 (Hsa) | implicated via orthology, IEA based on PTPN22 (Hsa)
- Ak3 (adenylate kinase 3): marker via orthology, IEA based on AK3 (Hsa)
- Cd40lg (CD40 ligand): marker via orthology, IEA based on CD40LG (Hsa)
- Rps15-ps2 (ribosomal protein S15, pseudogene 2): implicated via orthology, IEA based on RPS15 (Sce)
- Mir155 (microRNA 155): marker via orthology, IEA based on MIR155 (Hsa)
- Tcl1a (Tcl1 family Akt coactivator A): implicated via orthology, IEA based on TCL1A (Hsa)
- Pon1 (paraoxonase 1): implicated via orthology, IEA based on PON1 (Hsa)
- Rps15 (ribosomal protein S15): implicated via orthology, IEA based on RPS15 (Sce)
- Stat3 (signal transducer and activator of transcription 3): marker via orthology, IEA based on STAT3 (Hsa)
- Irf4 (interferon regulatory factor 4): implicated via orthology, IEA based on IRF4 (Hsa)
- Tsr1 (TSR1, ribosome maturation factor): implicated via orthology, IEA based on TSR1 (Sce)
- Il5 (interleukin 5): marker via orthology, IEA based on IL5 (Hsa)
- Cd79b (CD79b molecule): implicated via orthology, IEA based on CD79B (Hsa)
- Tnfsf13 (TNF superfamily member 13): implicated via orthology, IEA based on TNFSF13 (Hsa)

Further genes annotated to more specific terms (3):
- Gpx1 (glutathione peroxidase 1)
- Il1rn (interleukin 1 receptor antagonist)
- Jak3 (Janus kinase 3)

Identifier: DOID:1040
Synonyms: B-cell chronic lymphocytic leukaemia; chronic lymphatic leukaemia; chronic lymphatic leukemia; chronic lymphocytic leukaemia; chronic lymphoid leukemia; CLL
Parent terms: is a lymphoma; is a lymphoid leukemia
Child terms with annotated genes: prolymphocytic leukemia (1); hairy cell leukemia (2)
